RAX (retina and anterior neural fold homeobox)
Homo sapiens, ChEA3 tissue library, all tissues

Content: genes co-expressed with the factor in samples of this tissue

Co-expressed genes (300):
SFRP2, SALL2, DIPK1C, RP11-667K14.8, ROR2, SIX3, TMSB15A, GREB1L, PRTG, PKDCC, SP8, DRD4, RPS19, RPS15AP38, RPS2P35, COL2A1, TPM1, FAM171A2, FEZF1, LRP2, RP11-430C1.2, DLK1, SOX21, DNAAF4, TSPAN18,
RP11-434D2.9, ZNF219, FZD2, RCOR2, CENPV, RPL35P9, SOX2, RGS9BP, COL26A1, TMEM221, HMGB1P10, LIN28A, EMC6, TMEM88, TLE4, RP11-396M11.1, MDK, ANKRD45, IGF2BP2, HES5, GS1-531I17.3, SFRP1, NEXN, PLEKHA4, AC005786.3,
HES4, ADAMTS7, AC108463.2, MTND2P29, FZD5, ARMCX7P, RPSAP55, MT-ATP6, RP5-828K20.1, SALL1, RNF175, MEX3A, SMOC1, CECR2, ARID3C, RP11-477G18.2, ARMCX2, FGFR1, TMEM74, AC069154.4, HPSE2, RPL17P22, RPS10, SOX3, MTND1P22,
CRB2, BCL2L12, RPL36A, RP11-227H15.7, PAMR1, AC079767.3, RP3-486D24.1, AC066692.3, FJX1, CTA-276O3.4, RGS17P1, RPL21P38, HIP1, CLSPN, HIGD1AP1, AC125238.2, EPHA4, RPS24P17, NOP56P2, LHX2, RP11-507E23.1, RPL17P25, AC005534.6, JMJD7, RPL36AP21,
DMRTA1, RPS18, MTCO1P18, MTND3P25, TRIM45, PLEKHG4B, SKIDA1, NEO1, LRIG1, MPDU1, GPR19, RP5-1052M9.1, CBX2, GLI3, GJC1, RPSAP5, RPL30P3, TEAD2, SMO, BBC3, CDCA2, RPS7P8, MTND4LP1, EFS, CTD-2218G20.1,
RPL7AP57, FBN3, LFNG, DROSHA, RPL26, PHGDH, PIMREG, AC007365.4, SNRPFP1, RPL36AP10, ATP5MC2, SNRPEP6, RPS7, RPS23, WNT5B, SLC6A8, RPL12P19, FIGNL2, RP11-20O24.4, UBE2E1, C16orf96, HMGB1P28, ADGRL2, RP11-366M4.15, NUAK2,
TRIM71, RPS20, WASF3, RPL21P112, SELENOH, RP11-744D14.1, SALL4, ARID3B, RPSAP4, RPL36AP39, LSM2, CCNB1IP1, RPL13P, RP11-402G3.4, RPSAP75, SIX5, LIN28B, ZSCAN18, RP11-299L17.1, RP11-107F6.4, LIX1, RPL3P4, RP4-785G19.2, RPS9, NDUFS6,
RPL17, RPL12P15, RP11-697H10.1, CTB-63M22.1, CCKBR, AC004938.5, RPL12P32, TYRO3, RPSAP69, RPL39P36, CCHCR1, GTPBP3, CENPH, RPL37A, RP11-563H6.1, SMARCC1, HMGB3P1, LEMD1, RP11-793I11.1, ADRA2C, RPLP0P2, QPRT, LSM4, DDX46, ZCRB1,
CENPW, CFAP184, CTB-50L17.2, NAV1, SHROOM3, ASMTL, TSPAN11, RGMA, CTD-2550O8.7, ELFN1, DVL2, TEAD4, RPL12P25, RP4-590F24.1, UPF3AP2, RP11-883G10.1, AC004019.10, C2CD4C, POU3F1, RPS15A, NECTIN2, CTD-2302E22.1, SCUBE1, AC018463.5, PTPRS,
SNRPF, MIDN, ZMYND19, CHAF1A, RSRC2, RPL7AP71, RP11-451M19.2, PRPF38B, RPS13, RNF122, HNRNPA1, CACNG7, COLEC11, RPL13, RPL34P26, HMGB1P26, SETD6, AC016739.2, ARVCF, H3P6, CIB2, COL9A1, NIPSNAP1, PFDN6, RP11-447H19.4,
ZBTB9, ANKRD18B, RPL17P37, SDK2, MACROH2A2, AC108059.2, INAFM1, RPL36AP43, CSPP1, ZNF48, ANKRD26, RP11-697E2.10, PTPN13, EFNA5, RPL36AP26, HMGB1P9, NME4, ARID3A, CWC15, RPS12P26, IGF2BP1, MTND1P15, RP3-393E18.1, PSPH, RPL7AP73,
AC079922.2, HES3, SMARCD1, RPL30P7, ABC13-48559800H2.1, RPL7P29, RP11-120B7.1, IFITM9P, RPL38, HNRNPA1P40, RP11-1072C15.1, RPL21P17, UQCC2, RPSA, PRDX6, TCF3, RPS29, FEZF2, RP4-535B20.2, RP11-322E11.1, HSPE1P2, AC019129.1, FZD7, AC005019.2, RP11-377K22.2
